Organism: Homo sapiens
Source: Harmonizome dataset TISSUES Curated Tissue Protein Expression Evidence Scores
Set type: tissue
Association: protein-tissue associations by integrating evidence from manual literature curation
Measurement: association by literature curation

Genes (26):
PPA2, OSER1, NENF, TCF7L2, CD164, HERC6, EPHB2, GLP1R, PLXNB1, GEMIN8, RHBDL2, GALNT2, DUS2, PPP2R3C, MARS1, GID8, CTSB, LDHA, HDHD5, GALNT6, LGALS9, CCN4, ABHD2, LGALS4, TFF1,
CD274

Gene list: gastric adenocarcinoma cell
A cell of any of a group of common stomach cancers, usually located in the antrum; it may present as a bulky mass with central ulceration invading the wall, a mass that narrows the antral lumen, a polypoid lesion, or a tumor that spreads superficially over the mucosal surface. It is common in Japan, Chile, Iceland, and Finland but the incidence is decreasing in North America and elsewhere. There may be links to certain dietary substances such as nitrosamines and benzpyrene. (BRENDA Tissue and Enzyme Source Ontology, BTO_0000036)
